regulation of bicellular tight junction assembly
Macaca mulatta, Gene Ontology annotations

Any process that modulates the frequency, rate or extent of tight junction assembly.

Identifier: GO:2000810
Synonyms: regulation of tight junction formation
Parent terms: is a regulation of cell junction assembly
Regulates: regulates bicellular tight junction assembly
Child terms with annotated genes: negative regulation of bicellular tight junction assembly (4); positive regulation of bicellular tight junction assembly (7)
Aspect: biological process
Evidence codes: IEA electronic annotation

Genes annotated directly: involved in, IEA (6):
- F11R (F11 receptor)
- MYO1C (myosin IC)
- PRKACA (protein kinase cAMP-activated catalytic subunit alpha)
- PRKCH (protein kinase C eta)
- SNAI1 (snail family transcriptional repressor 1)
- SNAI2 (snail family transcriptional repressor 2)

Further genes annotated to more specific terms (11):
ACVRL1, CDC45, EPHA2, GDF2, IKBKB, IL17A, NPHP1, NPHP4, ROCK1, ROCK2, TNF
